monophasic synovial sarcoma
Homo sapiens, Harmonizome dataset DISEASES Text-mining Gene-Disease Association Evidence Scores

Set type: disease
Association: gene-disease associations from automated text-mining of biomedical literature
Measurement: association by text-mining

Genes (32):
SS18 SSX2B SSX1 TLE1 CD34 BAP1 NAB2 SSX4 SSX4B SATB2 HMBS BAGE2 OSCAR MYOG PRAME MCF2 PGLS CALB2 ANO1 SOX10 GAP43 AQP1 B3GAT1 KRT7 APPL1
STAT6 RASSF1 COL1A1 MYOD1 KRT19 PDPN PDGFB
